GO term: positive regulation of heart rate by epinephrine
Species: Mus musculus
Database: Gene Ontology annotations
Description: The process in which the secretion of epinephrine into the bloodstream or released from nerve endings increases the rate of heart muscle contraction.
Identifier: GO:0003065
Synonyms: adrenaline cardiac chronotropy; adrenaline regulation of the rate of heart muscle contraction; epinephrine cardiac chronotropy
Parent terms: is a regulation of heart rate by chemical signal; is a positive regulation of heart rate; part of positive regulation of heart rate by epinephrine-norepinephrine
Aspect: biological process
Evidence codes: IMP mutant phenotype

Genes annotated directly (1):
- Tpm1 (tropomyosin 1, alpha): involved in, IMP PMID:17556658
